Gene Silencing By RNA R-HSA-211000
Homo sapiens, Enrichr library Reactome 2022

Set type: genes taking part in a curated pathway
Resource: https://reactome.org/download-data

Genes (108):
- AAAS (aladin WD repeat nucleoporin)
- AGO1 (argonaute RISC component 1)
- AGO2 (argonaute RISC catalytic component 2)
- AGO3 (argonaute RISC catalytic component 3)
- AGO4 (argonaute RISC component 4)
- ANG (angiogenin)
- ASZ1 (ankyrin repeat, SAM and basic leucine zipper domain containing 1)
- BCDIN3D (BCDIN3 domain containing RNA methyltransferase)
- DDX4 (DEAD-box helicase 4)
- DGCR8 (DGCR8 microprocessor complex subunit)
- DICER1 (dicer 1, ribonuclease III)
- DROSHA (drosha ribonuclease III)
- ELAC2 (elaC ribonuclease Z 2)
- FKBP6 (FKBP prolyl isomerase family member 6 (inactive))
- H2AB1 (H2A.B variant histone 1)
- H2AC14 (H2A clustered histone 14)
- H2AC19 (H2A clustered histone 19)
- H2AC20 (H2A clustered histone 20)
- H2AC4 (H2A clustered histone 4)
- H2AC6 (H2A clustered histone 6)
- H2AC7 (H2A clustered histone 7)
- H2AJ (H2A.J histone)
- H2AX (H2A.X variant histone)
- H2AZ1 (H2A.Z variant histone 1)
- H2AZ2 (H2A.Z variant histone 2)
- H2BC1 (H2B clustered histone 1)
- H2BC11 (H2B clustered histone 11)
- H2BC12 (H2B clustered histone 12)
- H2BC12L (H2B clustered histone 12 like)
- H2BC13 (H2B clustered histone 13)
- H2BC14 (H2B clustered histone 14)
- H2BC15 (H2B clustered histone 15)
- H2BC17 (H2B clustered histone 17)
- H2BC21 (H2B clustered histone 21)
- H2BC26 (H2B clustered histone 26)
- H2BC3 (H2B clustered histone 3)
- H2BC4 (H2B clustered histone 4)
- H2BC5 (H2B clustered histone 5)
- H2BC9 (H2B clustered histone 9)
- H3-3B (H3.3 histone B)
- H3C13 (H3 clustered histone 13)
- H3C7 (H3 clustered histone 7)
- H4C15 (H4 clustered histone 15)
- HENMT1 (HEN methyltransferase 1)
- HSP90AA1 (heat shock protein 90 alpha family class A member 1)
- IPO8 (importin 8)
- MAEL (maelstrom spermatogenic transposon silencer)
- MOV10L1 (Mov10 like RNA helicase 1)
- MYBL1 (MYB proto-oncogene like 1)
- NDC1 (NDC1 transmembrane nucleoporin)
- NUP107 (nucleoporin 107)
- NUP133 (nucleoporin 133)
- NUP153 (nucleoporin 153)
- NUP155 (nucleoporin 155)
- NUP160 (nucleoporin 160)
- NUP188 (nucleoporin 188)
- NUP205 (nucleoporin 205)
- NUP210 (nucleoporin 210)
- NUP214 (nucleoporin 214)
- NUP35 (nucleoporin 35)
- NUP37 (nucleoporin 37)
- NUP42 (nucleoporin 42)
- NUP43 (nucleoporin 43)
- NUP50 (nucleoporin 50)
- NUP54 (nucleoporin 54)
- NUP58 (nucleoporin 58)
- NUP62 (nucleoporin 62)
- NUP85 (nucleoporin 85)
- NUP88 (nucleoporin 88)
- NUP93 (nucleoporin 93)
- NUP98 (nucleoporin 98 and 96 precursor)
- PIWIL1 (piwi like RNA-mediated gene silencing 1)
- PIWIL2 (piwi like RNA-mediated gene silencing 2)
- PIWIL4 (piwi like RNA-mediated gene silencing 4)
- PLD6 (phospholipase D family member 6)
- POLR2A (RNA polymerase II subunit A)
- POLR2B (RNA polymerase II subunit B)
- POLR2C (RNA polymerase II subunit C)
- POLR2D (RNA polymerase II subunit D)
- POLR2E (RNA polymerase II, I and III subunit E)
- POLR2F (RNA polymerase II, I and III subunit F)
- POLR2G (RNA polymerase II subunit G)
- POLR2H (RNA polymerase II, I and III subunit H)
- POLR2I (RNA polymerase II subunit I)
- POLR2J (RNA polymerase II subunit J)
- POLR2K (RNA polymerase II, I and III subunit K)
- POLR2L (RNA polymerase II, I and III subunit L)
- POM121 (POM121 transmembrane nucleoporin)
- POM121C (POM121 transmembrane nucleoporin C)
- PRKRA (protein activator of interferon induced protein kinase EIF2AK2)
- RAN (RAN, member RAS oncogene family)
- RANBP2 (RAN binding protein 2)
- RNASE7 (ribonuclease A family member 7)
- SEC13 (SEC13 homolog, nuclear pore and COPII component)
- SEH1L (SEH1 like nucleoporin)
- TARBP2 (TARBP2 subunit of RISC loading complex)
- TDRD1 (tudor domain containing 1)
- TDRD12 (tudor domain containing 12)
- TDRD6 (tudor domain containing 6)
- TDRD9 (tudor domain containing 9)
- TDRKH (tudor and KH domain containing)
- TNRC6A (trinucleotide repeat containing adaptor 6A)
- TNRC6B (trinucleotide repeat containing adaptor 6B)
- TNRC6C (trinucleotide repeat containing adaptor 6C)
- TPR (translocated promoter region, nuclear basket protein)
- TSN (translin)
- TSNAX (translin associated factor X)
- XPO5 (exportin 5)
